ABarappaapp
Caenorhabditis elegans, Alliance of Genome Resources curated wild-type expression

embryonic cell

Identifier: WBbt:0005891
Parent terms: is a apoptotic cell; is a embryonic cell

Genes expressed here (2):
- egl-18 (Putative transcription factor egl-18): (Nematoda Life Stage, in situ reporter) PMID:11532911
- elt-6 (Transcription factor elt-6): (Nematoda Life Stage, in situ reporter) PMID:11532911
